LINC00473 (Homo sapiens): relations recorded in curated interaction databases

LINC00473 interacts with CEBPB (BioGRID) [PMID 28942243].